Organism: Homo sapiens
Source: DSigDB
Evidence: ChEMBL activity

Targets (1):
- MAOB (monoamine oxidase B)

Compound: Safinamide
